Organism: Macaca mulatta
Source: Gene Ontology annotations
Aspect: molecular function
Evidence codes: IBA biological aspect of ancestor; IEA electronic annotation

Genes annotated directly (2):
- GHRH: enables, IBA; IEA
- GHRL (ghrelin and obestatin prepropeptide): enables, IBA; IEA

GO term: growth hormone-releasing hormone activity
The action characteristic of growth hormone-releasing hormone, any of a family of peptide hormones that act on the anterior pituitary to stimulate the secretion of growth hormone and exert a trophic effect on the gland.
Identifier: GO:0016608
Synonyms: GHRF activity; GHRH activity
Parent terms: is a hormone activity
